Organism: Sus scrofa
Source: Gene Ontology annotations
Aspect: biological process
Evidence codes: IEA electronic annotation

Genes annotated directly: involved in, IEA (4):
- PLXNA3 (plexin A3)
- SEMA3F (semaphorin 3F)
- NRP1 (neuropilin 1)
- PLXNA4 (plexin A4)

GO term: trigeminal nerve structural organization
The process that contributes to the act of creating the structural organization of the oculomotor nerve. This process pertains to the physical shaping of a rudimentary structure. The trigeminal nerve is composed of three large branches. They are the ophthalmic (V1, sensory), maxillary (V2, sensory) and mandibular (V3, motor and sensory) branches. The sensory ophthalmic branch travels through the superior orbital fissure and passes through the orbit to reach the skin of the forehead and top of the head. The maxillary nerve contains sensory branches that reach the pterygopalatine fossa via the inferior orbital fissure (face, cheek and upper teeth) and pterygopalatine canal (soft and hard palate, nasal cavity and pharynx). The motor part of the mandibular branch is distributed to the muscles of mastication, the mylohyoid muscle and the anterior belly of the digastric. The mandibular nerve also innervates the tensor veli palatini and tensor tympani muscles. The sensory part of the mandibular nerve is composed of branches that carry general sensory information from the mucous membranes of the mouth and cheek, anterior two-thirds of the tongue, lower teeth, skin of the lower jaw, side of the head and scalp and meninges of the anterior and middle cranial fossae.
Identifier: GO:0021637
Synonyms: trigeminal nerve structural organisation
Parent terms: is a cranial nerve structural organization; part of trigeminal nerve morphogenesis
